Diamond-Blackfan anemia 6
Mus musculus, Rat Genome Database disease ontology annotations

A Diamond-Blackfan anemia that has material basis in heterozygous mutation in the RPL5 gene on chromosome 1p22.1.

Identifier: DOID:0111879
Synonyms: Aase Smith Syndrome 2; Aase-Smith syndrome II; anemia and triphalangeal thumbs; congenital anemia and triphalangeal thumbs; DBA6; hypoplastic anemia-triphalangeal thumbs, Aase-Smith type
Parent terms: is a autosomal dominant disease; is a Diamond-Blackfan anemia
Evidence codes: IAGP association of genotype and phenotype; ISO sequence orthology

Genes annotated directly (1):
- Rpl5 (ribosomal protein L5): IAGP from MouseDO; ISO from OMIM; ISO from ClinVar PMID:16199547; 6 more
